tRNA thio-modification
Saccharomyces cerevisiae S288C, Gene Ontology annotations

The addition a sulfur atom to a nucleotide in a tRNA molecule.

Identifier: GO:0034227
Synonyms: tRNA thiolation
Parent terms: is a tRNA modification
Child terms with annotated genes: tRNA wobble position uridine thiolation (6); mitochondrial tRNA thio-modification (2)
Aspect: biological process
Evidence codes: IEA electronic annotation; IMP mutant phenotype

Genes annotated directly (5):
- NCS2 (Ncs2p): involved in, IMP PMID:19145231; IEA
- NCS6 (Ncs6p): involved in, IMP PMID:19145231; IEA
- NFS1 (cysteine desulfurase): involved in, IMP PMID:14722066; IMP PMID:15220327
- UBA4 (Uba4p): involved in, IMP PMID:18664566; IMP PMID:18755837; IMP PMID:19145231; IMP PMID:19151091; 1 more
- URM1 (ubiquitin-related modifier URM1): involved in, IMP PMID:19145231; IMP PMID:19151091; IEA

Further genes annotated to more specific terms (2):
- TUM1 (thiosulfate sulfurtransferase)
- SLM3 (tRNA-5-taurinomethyluridine 2-sulfurtransferase)
